Ganglioside GD3 (d18:0/12:0)
Homo sapiens, Harmonizome dataset HMDB Metabolites of Enzymes

Link: http://www.hmdb.ca/metabolites/HMDB11856
Set type: metabolite
Association: protein-metabolite associations by manual literature curation
Measurement: association by literature curation

Genes (39):
PLEKHA8P1, PIGY, PIGW, GLTP, PIGK, GLTPD2, GM2A, PIGN, GPAA1, CD1E, CD1D, NPC2, PIGC, PIGT, PIGM, B3GNT5, PIGX, CPTP, PIGF, LBP, GBA2, PIGH, B3GALT5, PIGB, PLEKHA8,
PIGQ, CD1A, PIGP, PIGA, PIGV, PIGZ, CD1B, PIGO, PIGL, PIGG, GBGT1, CD1C, PIGS, PIGU
